Set: positive regulation of mitotic cell cycle phase transition (GO:1901992)
Species: Saccharomyces cerevisiae
Database: YeastEnrichr library GO Biological Process 2018
Set type: genes annotated to a Gene Ontology biological process

Genes (16):
APC11, APC4, APC5, CDC20, CDC45, CDC55, CDH1, ESP1, IGO1, IGO2, MIH1, RIM15, SLK19, SPO12, ZDS1, ZDS2
